Organism: Mus musculus
Source: CellMarker 2.0
Tissue: Pancreatic islet
Condition: normal

Marker genes (1):
- GNLY: experiment (PMID 31740819)

Cell type: Natural killer cell, Pancreatic islet
Cell Ontology: CL:0000623
Papers: Fast, sensitive, and accurate integration of single cell data with Harmony. Nature methods 2019 (PMID 31740819)
